Set: GPR176-DT
Species: Homo sapiens
Database: Enrichr library lncHUB lncRNA Co-Expression
Set type: genes whose expression correlates most with the named gene across public RNA-seq samples
Resource: https://amp.pharm.mssm.edu/lnchub/

Genes (100):
CNBD2, TUBB2B, PHF21B, CPNE4, RWDD2A, KDM4D, TTC32, CLIP3, SERF1B, USP17L26, USP17L5, HYPK, ALKBH2, MIR9-1HG, ADGRL3, ZNF501, KHDC1, FSD1, ENOPH1, PPM1E, CMC2, NOVA1, MAPDA, TRMT61B, GRID2,
POMT1, WDCP, PIGH, GDI1, TMSB15A, IQCF2, ERI3, ATP6V0E2, TMEM203, ATP6V1E2, CRMP1, MAGED4B, OR10C1, SCHIP1, SLC25A33, SCRG1, TUBA1A, MTHFD2L, GDPD1, BCDIN3D, SALL3, SKA2, ZNF599, GCAT, SOX2,
KCNN2, PURG, KYAT1, APBA2, MKRN3, DPYSL4, ASB3, ACYP2, ZNF22, PRPSAP2, CADM4, PRTFDC1, PLPPR2, USP17L18, RAB39B, SNRNP27, PEX12, C20orf144, CBS, NUDT11, OR8U3, DPF1, POLR3F, RAD51C, ARHGEF26,
PRMT6, ACRV1, NDRG3, FEZ1, ASTN2, SYT11, PFN2, ARIH2OS, KIF5C, SERF1A, FMC1, BCAN, NCAM1, TIGD7, VBP1, PODXL2, LOC102724560, ATAT1, ELAC1, NUDCD2, COA5, TMEM218, C11orf71, EXTL2, PSAT1
